Organism: Drosophila melanogaster
Source: FlyBase phenotype annotations (phenotypic class, or the anatomical structure affected)

Genes whose perturbation gives this phenotype (125):
- spz (spatzle): spz<4> PMID:9676200; spz<D1-RPQ> PMID:9676200
- pon (partner of numb): pon<P65> PMID:9790529
- kon (kon-tiki): kon<F1-3> PMID:18039972
- numb (numb): numb<2> PMID:9739121; numb<1> PMID:9739121
- sr (stripe): sr<155> PMID:8612588
- sls (sallimus): sls<Ket-132> PMID:10629221; sls<Ket-14> PMID:10629221; sls<C872> PMID:10934048
- Grip (Glutamate receptor interacting protein): Grip<ex36> PMID:18039972
- Smn (survival motor neuron): Smn<X7> (third instar larval stage) PMID:23063130; Smn<X7> (larval stage) PMID:23063131
- sing (singles bar): sing<unspecified> PMID:10943839
- sli (slit): sli<2> (ventral) PMID:11326102
- htl (heartless): htl<S1-28> PMID:9187139; htl<AB42> (dorsal) PMID:10224263; htl<AB42> (dorsal) PMID:9778498; 5 more
- rost (rolling stone): rost<unspecified> PMID:9230076
- zfh1 (Zn finger homeodomain 1): zfh1<2> PMID:10375513
- neur (neuralized): neur<11> (germline clone) PMID:10349619; neur<1> (germline clone) PMID:10349619; neur<1> PMID:10349619; 2 more
- Su(H) (Suppressor of Hairless): Su(H)<8> (germline clone) PMID:10349619; Su(H)<8> PMID:10349619
- Gug (Grunge): Gug<03928> PMID:25088419
- Gyc76C (Guanylyl cyclase at 76C): Gyc76C<2388> PMID:23213443
- Pen (Pendulin): Pen<D14> PMID:21151903
- if (inflated): if<M2> PMID:9539430; if<26> PMID:9539430; if<16> PMID:9539430; 48 more
- Arp3 (Actin-related protein 3): Arp3<schwachling> PMID:18388318
- Pink1 (PTEN-induced putative kinase 1): Pink1<B9> (third instar larval stage) PMID:25743185
- WASp (WASp): WASp<1> PMID:17419994
- FIG4 (FIG4 phosphoinositide 5-phosphatase): FIG4<Δ1> (third instar larval stage) PMID:26662798
- trn (tartan): trn<28.4> PMID:8253267
- pio (piopio): pio<unspecified> PMID:9136017; pio<2R-16> PMID:9136017
- spen (split ends): spen<3> (germline clone) PMID:10704397; spen<poc361> (germline clone) PMID:10704397
- dock (dreadlocks): dock<3> PMID:10068645; dock<13421> PMID:10068645
- tub (tube): tub<R5.6> PMID:9676200
- N (Notch): N<XK11> (germline clone) PMID:10545245; N<55e11> (germline clone) PMID:10349619; N<55e11> PMID:10349619; 3 more
- shot (short stop): shot<SF20> PMID:9832556; shot<HG25> PMID:9832556; shot<el3> PMID:9832556; 4 more
- Delta (delta): Delta<M2> (germline clone) PMID:10349619; Delta<X> (germline clone) PMID:10349619; Delta<unspecified> PMID:9869644; 2 more
- mir-92b (mir-92b stem loop): mir-92b<Δ> PMID:22899845
- tsr (twinstar): tsr<N96A> (decreased number, embryonic stage) PMID:32697999
- l(1)adl1 (lethal (1) adl1): l(1)adl1<ts1> PMID:17246331
- insc (inscuteable): insc<22> PMID:9347916; insc<P49> PMID:9347916; insc<Δ13> PMID:9347916; 1 more
- Lsm11 (Lsm11): Lsm11<c02047> (third instar larval stage) PMID:20647374
- SmD3 (Small ribonucleoprotein particle protein SmD3): SmD3<k11803> PMID:8878684; SmD3<lex47> PMID:8878684; SmD3<k09512> PMID:8878684; 1 more
- kn (knot): kn<col-3> PMID:10068642; kn<col-1> PMID:10068642; kn<col-2> PMID:10068642
- lbe (ladybird early): lbe<eve.SS> PMID:19233157
- rt (rotated abdomen): rt<2> PMID:20644630; rt<2> PMID:8650217; rt<2> (lateral) PMID:8650217
- mTor (mechanistic Target of rapamycin): mTor<2L1> PMID:24191061
- Akt (Akt kinase): Akt<9> PMID:24191061
- Mef2 (Myocyte enhancer factor 2): Mef2<113> PMID:7556894; Mef2<424> PMID:7556894; Mef2<22-21> PMID:10525355; 8 more
- Tsp (Thrombospondin): Tsp<D77> PMID:21387145
- Mical (Molecule interacting with CasL): Mical<K1496> PMID:17350233
- S (Star): S<IIN> PMID:9570772
- LanA (Laminin A): LanA<9-32> PMID:9025063
- mys (myospheroid): mys<11> PMID:8026331; mys<11> PMID:18327251; mys<11> PMID:8119134; 2 more
- nau (nautilus): nau<PS6> PMID:11237466; nau<armGFP> PMID:17376873; nau<188> PMID:11237466; 2 more
- Sin3A (Sin3A): Sin3A<08269> PMID:25088419; Sin3A<EP2387> PMID:25088419; Sin3A<e64> PMID:25088419
- crp (cropped): crp<RAR46> PMID:25088419
- eve (even skipped): eve<1> PMID:10375513
- cass (cassowary): cass<E44> PMID:9755209
- akirin (akirin): akirin<KG01343> PMID:22396663
- Stat92E (Signal-transducer and activator of transcription protein at 92E): Stat92E<06346> PMID:19217429
- Tig (Tiggrin): Tig<x> PMID:9521906; Tig<A1> PMID:9521906
- mute (muscle wasted): mute<1281> PMID:20647374
- stck (steamer duck): stck<3R-17> PMID:9136017; stck<unspecified> PMID:9136017
- blow (blown fuse): blow<2> PMID:15342475
- Col4a1 (Collagen type IV alpha 1): Col4a1<del.hs> PMID:8887326
- Tpi (Triose phosphate isomerase): Tpi<EY11806>
- mib2 (mind bomb 2): mib2<1> (embryonic stage 16) PMID:17954605; mib2<4> (germline clone) PMID:17954605
- en (engrailed): en<54> PMID:8905296
- mbc (myoblast city): mbc<F12.7> PMID:9245788; mbc<C2> PMID:8893020; mbc<C2> PMID:7635046; 6 more
- wech (wech): wech<66> PMID:18327251
- skd (skuld): skd<2> PMID:25088419
- retn (retained): retn<2> PMID:10477301; retn<1> PMID:10477301
- Rae1 (Rae1): Rae1<EX28> PMID:21874015
- Pglym78 (Phosphoglyceromutase 78): Pgam1<G4159> PMID:24191061
- Alh (Alhambra): Alh<r13> PMID:25088419
- bib (big brain): bib<7> PMID:10349619; bib<1> PMID:1295737; bib<1> PMID:8049469; 1 more
- emc (extra macrochaetae): emc<ip15> PMID:7956831
- Kdm5 (Lysine demethylase 5): Kdm5<k06801> PMID:25088419
- Pfk (Phosphofructokinase): Pfk<06339>
- PyK (Pyruvate kinase): Pyk<rQ178>
- Ilk (Integrin linked kinase): Ilk<1> PMID:11238456
- Egfr (Epidermal growth factor receptor): Egfr<f1> PMID:9570772
- nkd (naked cuticle): nkd<2> PMID:8905296; nkd<2> PMID:8119132
- sgg (shaggy): sgg<M11> (germline clone) PMID:10395544
- DAAM (Dishevelled Associated Activator of Morphogenesis): DAAM<Ex68> (late third instar larval stage) PMID:24586196
- drl (derailed): drl<R343> PMID:9858720
- sns (sticks and stones): sns<15> PMID:9087441; sns<A3.24> PMID:10859168
- pll (pelle): pll<25> PMID:9676200; pll<7> PMID:9676200
- vn (vein): vn<10567> PMID:10349622
- stumps (stumps): stumps<YY202> (dorsal) PMID:9778498
- HDAC6 (Histone deacetylase 6): HDAC6<KO> (third instar larval stage) PMID:28819043
- chn (charlatan): chn<02064> PMID:25088419
- gcm (glial cells missing): gcm<1> PMID:11277403
- mam (mastermind): mam<8> PMID:8049469; mam<21> PMID:10349619
- E(spl)m8-HLH (Enhancer of split m8, helix-loop-helix): E(spl)m8-HLH<rv1> (germline clone) PMID:10349619; E(spl)m8-HLH<rv1> PMID:10349619
- wb (wing blister): wb<HG10> PMID:10189378; wb<k05612> PMID:10189378
- ap (apterous): ap<P44> PMID:1524829
- nom (numerous disordered muscles): nom<EY06496> PMID:25088419
- slou (slouch): slou<286> (ventral) PMID:10498687
- pav (pavarotti): pav<B200> PMID:19297411
- EloB (Elongin B): EloB<EP3132> PMID:25088419
- rut (rutabaga): Adcy1<rut-2> PMID:10380071
- Poxm (Pox meso): Poxm<R361> PMID:17942482
- SCAR (SCAR): SCAR<Δ37> PMID:18388318
- twi (twist): twi<1> PMID:11688563; twi<1> PMID:8344461; twi<v50> PMID:8633240; 1 more
- Kdm2 (Lysine demethylase 2): Kdm2<KG04325> PMID:25088419
- how (held out wings): how<e44> PMID:9118803
- Hem (HEM-protein): Hem<G1-37> PMID:15342475; Hem<J4-48> PMID:15342475; Hem<unspecified> PMID:10766742
- CG5608 (uncharacterized protein): CG5608<d05045> (third instar larval stage) PMID:26662798
- wg (wingless): wg<l-12> PMID:8119132; wg<l-17> PMID:8905296; wg<unspecified> PMID:9869644
- alphaTub84B (alpha-Tubulin at 84B): αTub84B<K40R> (third instar larval stage, conditional) PMID:28819043; αTub84B<K40Q> (third instar larval stage, conditional) PMID:28819043
- tum (tumbleweed): tum<E414> PMID:19297411; tum<DH15> PMID:19297411
- Msp300 (Muscle-specific protein 300 kDa): Msp300<sz75> PMID:9025063
- Zasp52 (Z band alternatively spliced PDZ-motif protein 52): Zasp52<Δ> PMID:18166658
- slow (slowdown): slow<1> PMID:20110313
- Syx18 (Syntaxin 18): Syx18<ex6> PMID:17267557
- dnc (dunce): Pde4<dnc-2> PMID:10380071
- lin (lines): lin<2> (dorsal) PMID:8119132
- spi (spitz): spi<1> PMID:9570772
- lola (longitudinals lacking): lola<00642> PMID:25088419
- Arl8 (ADP ribosylation factor-like 8): Arl8<e00336> (larval stage) PMID:30115618
- Amph (Amphiphysin): Amph<2J6> (third instar larval stage) PMID:30093550
- Mhc (Myosin heavy chain): Mhc<K1728del> (third instar larval stage) PMID:29946036; Mhc<1> PMID:11069938
- da (daughterless): da<1> PMID:11688563; da<10> PMID:7918099; da<IIP106> PMID:7918099; 1 more
- betaTub56D (beta-Tubulin at 56D): βTub56D<CC02069> PMID:22306378
- br (broad): br<rbp-5> PMID:12679111
- C3G (C3G guanyl-nucleotide exchange factor): C3G<MS> PMID:20209136
- mir-1 (mir-1 stem loop): mir-1<KO> (second instar larval stage) PMID:16166373; mir-1<Δ31kb> PMID:16357195
- rhea (rhea): rhea<1> PMID:9136017
- tw (twisted): tw<unspecified> PMID:20644630

Further genes annotated to more specific terms (113):
ab, Antp, aop, aos, ari-1, beta4GalNAcTA, bocks, bsd, byn, Cdk1, cdm, cher, Chro, Cln7, cora, cpx, csw, Dad, dnt, dos, dpp, Dr, Dyb, east, ed,
ens, esg, eya, Fas3, flw, Fmr1, foi, fon, futsch, Gel, Git, HLH54F, hoip, iav, KaiR1D, Khc, klar, koi, ksr, kuk, l(2)efl, l(3)neo38, Lam, LanB1, lmd,
lms, lqf, mas, mid, mir-8, Mitofilin, Mlp84B, Mon1, Msp, mspo, myo, Nlg2, Nos, Nuak, org-1, Pak, park, Pex5, PIG-B, Pkg21D, pnt, polo, pros, pyr, Raf,
Ras85D, ReepA, rho, rictor, robo1, RyR, sd, Sdc, Sec5, SERCA, SH3PX1, shakB, Six4, Sod1, Sol1, spdo, Stacl, stau, Svip, sxc, Syp, TER94, tey, ths, tin,
tn, tok, tup, Ubc10, Ubx, unc-13, vg, vnd, Vrp1, Whamy, Wnt5, wts, zip

Phenotype: larval somatic muscle cell
Any muscle cell (FBbt:00005074) that is part of some larval somatic muscle (FBbt:00058297).
Identifier: FBbt:00000464
Synonyms: embryonic/larval skeletal muscle cell; embryonic/larval somatic muscle cell; larval skeletal muscle cell
Parent terms: is a somatic muscle cell; is a larval muscle cell; part of larval somatic muscle
Child terms with annotated genes: embryonic/larval hypodermal muscle cell (162); pharyngeal muscle cell (8)
